Organism: Homo sapiens
Source: Enrichr library BioPlanet 2019
Set type: genes taking part in a curated pathway
Resource: https://tripod.nih.gov/bioplanet/

Genes (23):
ARHGAP5, DIAPH1, FYN, GSN, HRAS, ITGB1, MAP2K1, MAPK1, MAPK3, MLC1, MYL2, MYLK, PFN1, PIK3CA, PIK3CG, PIK3R1, PLCG1, RAF1, RHOA, ROCK1, SHC1, SRC, TLN1

Gene set: Collagen binding in corneal epithelia mediated by Erk and PI-3 Kinase
